peptide antigen assembly with MHC class I protein complex
Canis lupus familiaris, Gene Ontology annotations

The binding of a peptide to the antigen binding groove of an MHC class I protein complex. Class I here refers to classical class I molecules.

Identifier: GO:0002502
Parent terms: is a peptide antigen assembly with MHC protein complex; part of MHC class I protein complex assembly; part of antigen processing and presentation of peptide antigen via MHC class I
Aspect: biological process
Evidence codes: IBA biological aspect of ancestor; IEA electronic annotation

Genes annotated directly (5):
- PDIA3 (protein disulfide isomerase family A member 3): involved in, IEA
- CALR (calreticulin): involved in, IEA
- B2M (beta-2-microglobulin): involved in, IEA
- TAPBPL (TAP binding protein like): involved in, IBA; IEA
- TAPBP (TAP binding protein): involved in, IBA
